GO term: prostaglandin biosynthetic process
Species: Arabidopsis thaliana
Database: Gene Ontology annotations
Description: The chemical reactions and pathways resulting in the formation of prostaglandins, any of a group of biologically active metabolites which contain a cyclopentane ring.
Identifier: GO:0001516
Synonyms: prostaglandin anabolism; prostaglandin biosynthesis; prostaglandin formation; prostaglandin synthesis
Parent terms: is a prostaglandin metabolic process; is a prostanoid biosynthetic process
Aspect: biological process
Evidence codes: IEA electronic annotation

Genes annotated directly (1):
- AT5G42150 (Glutathione S-transferase family protein): involved in, IEA
